Organism: Homo sapiens
Source: Enrichr library DSigDB
Set type: genes related to a drug: targets, kinase assay hits, perturbation signatures and literature links
Resource: http://tanlab.ucdenver.edu/DSigDB/DSigDBv1.0/

Genes (92):
ABCB1, AHR, APAF1, APEX1, APOBEC3F, APOBEC3G, APP, ATAD5, BAX, BAZ2B, BCL2, BCL2L1, BID, CACNA1H, CASP3, CASP7, CASP8, CASP9, CBX1, CCNB1, CCND1, CDC25C, CDK1, CDKN1B, CFTR,
CLK3, CRHBP, CRHR2, CYP1A1, CYP1A2, CYP1B1, CYP2C19, CYP2C9, CYP2D6, CYP2E1, CYP3A4, DRD1, EHMT2, FEN1, GAA, GAPDH, GMNN, GNAO1, GPR35, HBB, HIF1A, IDH1, IL1B, INS, JAK2,
KCNH2, KDM4E, MAP1LC3A, MAP3K3, MAP3K5, MAP4K2, MAPK1, MAPK3, MAPT, MCL1, MDM2, MDM4, MITF, NCF1, NCOA1, NFE2L2, NLRP1, NLRP3, NR5A1, PARP1, PIM1, PIM2, POLB, POLI, POR,
PPARG, PPP1CA, PRKACA, PRKD1, PTBP1, RAD54L, RECQL, RGS4, ROCK2, STAT6, STK33, TDP1, THPO, TOP2A, TOP2B, TP53, XIAP

Set: ellipticine CTD 00001632
